Organism: Candida tropicalis MYA-3404
Source: Gene Ontology annotations
Aspect: biological process
Evidence codes: IEA electronic annotation

Genes annotated directly (1):
- GAL102 (Gal102p): acts upstream of or within, IEA

Further genes annotated to more specific terms (4):
- GNA1 (glucosamine 6-phosphate N-acetyltransferase)
- UAP1 (UDP-N-acetylglucosamine diphosphorylase)
- UGP1 (UTP glucose-1-phosphate uridylyltransferase)
- PMI1 (mannose-6-phosphate isomerase)

GO term: nucleotide-sugar metabolic process
The cellular chemical reactions and pathways involving nucleotide-sugars, any nucleotide-carbohydrate in which the distal phosphoric residue of a nucleoside 5'-diphosphate is in glycosidic linkage with a monosaccharide or monosaccharide derivative.
Identifier: GO:0009225
Synonyms: nucleotide-sugar metabolism
Parent terms: is a nucleoside phosphate metabolic process; is a carbohydrate derivative metabolic process
Child terms with annotated genes: UDP-alpha-D-glucose metabolic process (1); UDP-N-acetylglucosamine metabolic process (2); nucleotide-sugar biosynthetic process (3); GDP-mannose metabolic process (1)
